Organism: Dictyostelium discoideum
Source: Gene Ontology annotations
Aspect: biological process
Evidence codes: IMP mutant phenotype

Genes annotated directly (3):
- dymA (dynamin like protein): acts upstream of or within, IMP PMID:22008230
- lmpA (lysosomal integral membrane glycoprotein): involved in, IMP PMID:30054386
- pip5k3 (1-phosphatidylinositol-3-phosphate 5-kinase): acts upstream of or within, IMP PMID:30730983

GO term: phagosome acidification
Any process that reduces the pH of the phagosome, corresponding to an increase in hydrogen ion concentration.
Identifier: GO:0090383
Synonyms: phagosomal acidification
Parent terms: is a intracellular pH reduction; part of phagosome maturation
